Organism: Mus musculus
Source: MSigDB 2026.2.Mm, GO biological process

Members (88):
Rab44, Spi1, Fgr, Nckap1l, Kit, Il13ra2, Mrgprx2, Unc13d, Ighm, Rac2, Nkg7, Rab27a, Scn11a, Gata1, Kctd9, Pdpk1, Fcgr4, Stxbp3, Ceacam1, Stx4a, Bcr, Il4ra, Lamp1, Chga, Itgb2,
Anxa3, Pld2, Btk, Cbl, Cd84, Crhr1, Snap23, Lypd10, Lypd11, Pram1, Gata2, Tac1, Mrgprb1, Snx4, Rabgef1, Cd160, Ap1g1, Ms4a2, Abr, Fcer1a, F2rl1, Ccr2, Hmox1, Lgals9, Syk,
Milr1, Gnaq, Grp, Slc18a2, Gab2, Adora2b, Ccl3, Pla2g3, Stx11, Gpr15lg, Itgb2l, Fes, D6Wsu163e, Rasgrp1, Clnk, Itgam, Cd177, Stxbp1, Pi4k2a, Vamp8, Fcer1g, Sphk2, Il4, Foxf1, Nr4a3,
Adora3, Il13, Cd300a, Ighe, Stxbp2, Myo1f, Ptafr, Ywhaz, Vamp2, Mrgprb2, Gnai1, Coro1a, Lyn

Gene list: GOBP_LEUKOCYTE_DEGRANULATION
leukocyte degranulation
Exact source: GO:0043299
